# Arterial Thrombosis

Organism: Mus musculus
Source: Rat Genome Database disease ontology annotations
Evidence codes: IDA direct assay; IMP mutant phenotype; ISO sequence orthology

The formation or presence of a blood clot (THROMBUS) within an artery.

Genes annotated directly (13):
- F7 (coagulation factor VII): treatment, ISO PMID:11167855; ISO PMID:12714830
- Flna (filamin, alpha): ISO from ClinVar PMID:25741868
- Gp6 (glycoprotein 6 platelet): ameliorates, IMP PMID:25051961 | treatment, IMP PMID:15507524; IMP PMID:16254207; IMP PMID:23448972; 1 more
- Gsn (gelsolin): ameliorates, ISO PMID:31002695
- Hif1a (hypoxia inducible factor 1, alpha subunit): ISO PMID:22351094
- Il17a (interleukin 17A): IDA PMID:24940514
- Kat6a (K(lysine) acetyltransferase 6A): ISO from ClinVar PMID:17374998
- Mbl2 (mannose-binding lectin (protein C) 2): treatment, ISO PMID:25482922
- Plat (plasminogen activator, tissue): ISO PMID:14630788 | treatment, ISO PMID:24806322
- Plg (plasminogen): ISO from ClinVar PMID:25741868
- Serpine1 (serine (or cysteine) peptidase inhibitor, clade E, member 1): ISO PMID:26857113
- Serpinf1 (serine (or cysteine) peptidase inhibitor, clade F, member 1): treatment, ISO PMID:17850801
- Xdh (xanthine dehydrogenase): treatment, ISO PMID:26374946

Identifier: DOID:9003646
Synonyms: Artery Thrombis
Parent terms: is a thrombosis
